Relations of Homo sapiens UCHL5 in curated interaction databases, through Pathway Commons

UCHL5 interacts with ACTB (BioGRID) [PMID 21800051, 35831314]; ACTC1 (BioGRID) [PMID 21800051]; ACTG1 (BioGRID) [PMID 21800051]; ACTL6A (IntAct/BioGRID) [PMID 18922472, 22939629, 35831314]; ACTN4 (BioGRID) [PMID 21800051]; ACTR5 (IntAct/BioGRID) [PMID 17721549, 18922472, 26186194, 26496610, 28514442, 33961781 and 1 more]; ACTR8 (IntAct/BioGRID) [PMID 17721549, 18922472, 24981860, 26186194, 28514442, 33961781]; ADRM1 (IntAct/BioGRID) [PMID 16906146, 16990800, 17139257, 18922472, 19490896, 19615732 and 21 more]; AICDA (BioGRID) [PMID 34983926]; ANP32B (BioGRID) [PMID 21800051]; ANP32E (BioGRID) [PMID 21800051]; ANXA1 (BioGRID) [PMID 21800051]; ANXA4 (BioGRID) [PMID 21800051]; ANXA7 (BioGRID) [PMID 21800051]; ANXA8 (BioGRID) [PMID 21800051]; ANXA8L1 (BioGRID) [PMID 21800051]; APOA1 (BioGRID) [PMID 21800051]; APOB (BioGRID) [PMID 21800051]; APP (BioGRID) [PMID 21832049]; AR (BioGRID) [PMID 33640491]; ARG1 (BioGRID) [PMID 21800051]; ARMT1 (BioGRID) [PMID 26344197]; ASPRV1 (BioGRID) [PMID 21800051]; AXIN1 (BioGRID) [PMID 35256667]; BAG1 (BioGRID) [PMID 33961781].
UCHL5 interacts with BAP1 (BioGRID) [PMID 35446349]; BIRC3 (BioGRID) [PMID 30948266]; BMAL1 (BioGRID) [PMID 29871923]; BRCA1 (BioGRID) [PMID 26831064]; BRD4 (BioGRID) [PMID 32416067, 35987950]; CALM1 (BioGRID) [PMID 15840729]; CALM2 (BioGRID) [PMID 15840729]; CALM3 (BioGRID) [PMID 15840729]; CAP1 (BioGRID) [PMID 21800051]; CAPZA1 (BioGRID) [PMID 21800051]; CAPZB (BioGRID) [PMID 35271311]; CASP14 (BioGRID) [PMID 21800051]; CBX7 (BioGRID) [PMID 21282530]; CCDC74A (BioGRID) [PMID 33961781]; CCDC74B (IntAct/BioGRID) [PMID 26186194, 28514442, 33961781]; CCDC92 (IntAct/BioGRID) [PMID 26186194, 28514442, 33961781]; CCNA2 (BioGRID) [PMID 35831314]; CCNDBP1 (BioGRID) [PMID 26186194]; CCT4 (BioGRID) [PMID 35831314]; CDC5L (IntAct/BioGRID) [PMID 20467437]; CDSN (BioGRID) [PMID 21800051]; CFL1 (BioGRID) [PMID 21800051]; CFTR (IntAct) [PMID 36012204]; CHMP4C (BioGRID) [PMID 31586073]; CIAPIN1 (BioGRID) [PMID 26344197].
UCHL5 interacts with COMMD4 (BioGRID) [PMID 26344197]; CSNK2B (BioGRID) [PMID 35271311]; CSTA (BioGRID) [PMID 21800051]; CTNNB1 (BioGRID) [PMID 30726867]; CTSD (BioGRID) [PMID 21800051]; CYB5A (BioGRID) [PMID 21800051]; CYB5B (BioGRID) [PMID 21800051]; DDI2 (BioGRID) [PMID 27114451, 34761751]; DSC1 (BioGRID) [PMID 21800051]; DSC3 (BioGRID) [PMID 21800051]; DSP (BioGRID) [PMID 21800051]; DUSP14 (BioGRID) [PMID 21800051]; E2F1 (BioGRID) [PMID 26396186]; E2F2 (BioGRID) [PMID 26396186]; E2F3 (BioGRID) [PMID 26396186]; ECHS1 (BioGRID) [PMID 21800051]; ECPAS (BioGRID) [PMID 22863883, 34761751, 35271311]; EEF1G (BioGRID) [PMID 21800051]; EEF2 (BioGRID) [PMID 21800051]; EGLN3 (BioGRID) [PMID 26972000]; EIF1B (IntAct) [PMID 17353931]; EIF4A1 (BioGRID) [PMID 21800051]; ELF4 (IntAct/BioGRID) [PMID 35140242]; ELK3 (IntAct/BioGRID) [PMID 35140242, 36328194]; EPPK1 (BioGRID) [PMID 21800051].
UCHL5 interacts with FBXO32 (BioGRID) [PMID 33462405]; FDFT1 (BioGRID) [PMID 26186194]; FHOD1 (IntAct/BioGRID) [PMID 26186194, 28514442, 33961781]; FLG (BioGRID) [PMID 21800051]; FTH1 (BioGRID) [PMID 21800051]; FTL (BioGRID) [PMID 21800051]; GNS (BioGRID) [PMID 35831314]; GSTM3 (BioGRID) [PMID 21800051]; GTF2I (BioGRID) [PMID 24981860]; H4C1 (BioGRID) [PMID 21800051, 30804502]; H4C11 (BioGRID) [PMID 21800051, 30804502]; H4C12 (BioGRID) [PMID 21800051, 30804502]; H4C13 (BioGRID) [PMID 21800051, 30804502]; H4C14 (BioGRID) [PMID 21800051, 30804502]; H4C15 (BioGRID) [PMID 21800051, 30804502]; H4C16 (BioGRID) [PMID 21800051, 30804502]; H4C2 (BioGRID) [PMID 21800051, 30804502]; H4C3 (BioGRID) [PMID 21800051, 30804502]; H4C4 (BioGRID) [PMID 21800051, 30804502]; H4C5 (BioGRID) [PMID 21800051, 30804502]; H4C6 (BioGRID) [PMID 21800051, 30804502]; H4C8 (BioGRID) [PMID 21800051, 30804502]; H4C9 (BioGRID) [PMID 21800051, 30804502]; HAUS7 (BioGRID) [PMID 11163772]; HBA1 (BioGRID) [PMID 21800051].
UCHL5 interacts with HBA2 (BioGRID) [PMID 21800051]; HBB (BioGRID) [PMID 21800051]; HERC2 (BioGRID) [PMID 26186194]; HNF4A (BIND) [PMID 14988562]; HNRNPF (BioGRID) [PMID 35831314]; HSPA5 (BioGRID) [PMID 21800051]; HSPB1 (BioGRID) [PMID 21800051]; HSPH1 (BioGRID) [PMID 35831314]; HUWE1 (BioGRID) [PMID 25147182, 34761751]; IDE (BioGRID) [PMID 21800051]; INO80 (IntAct/BioGRID) [PMID 18922472, 21303910, 24981860, 26186194, 28514442, 28598414 and 1 more]; INO80B (IntAct/BioGRID) [PMID 18922472, 26186194, 28514442, 33961781]; INO80C (IntAct/BioGRID) [PMID 18922472, 26186194, 28514442, 33961781]; INO80D (IntAct/BioGRID) [PMID 17721549, 18922472, 24981860, 28514442]; INO80E (IntAct/BioGRID) [PMID 17721549, 18922472, 19615732, 21303910, 24981860, 26186194 and 2 more]; ISG15 (BioGRID) [PMID 34599178]; IVL (BioGRID) [PMID 21800051]; KCMF1 (BioGRID) [PMID 22863883]; KCNK3 (IntAct) [PMID 36012204]; KDELR1 (IntAct/BioGRID) [PMID 28514442, 33961781]; KDM1A (IntAct/BioGRID) [PMID 23455924]; KIF5B (BioGRID) [PMID 35831314]; KLC1 (BioGRID) [PMID 35831314]; KLC2 (BioGRID) [PMID 35831314]; KRT1 (BioGRID) [PMID 21800051].
UCHL5 interacts with KRT10 (BioGRID) [PMID 21800051]; KRT12 (BioGRID) [PMID 21800051]; KRT19 (BioGRID) [PMID 21800051]; KRT26 (BioGRID) [PMID 21800051]; KRT28 (BioGRID) [PMID 21800051]; KRT6B (BioGRID) [PMID 21800051]; KRT73 (BioGRID) [PMID 21800051]; KRT78 (BioGRID) [PMID 21800051]; KRT80 (BioGRID) [PMID 21800051]; KRT9 (BioGRID) [PMID 21800051]; LARP1 (BioGRID) [PMID 35831314]; LMBR1L (BioGRID) [PMID 31073040]; LMNA (BioGRID) [PMID 21800051]; LRRK2 (IntAct) [PMID 31046837]; MAP3K1 (BioGRID) [PMID 25260751]; MAP4 (BioGRID) [PMID 35831314]; MAPK6 (IntAct/BioGRID) [PMID 26972000]; MCRS1 (IntAct/BioGRID) [PMID 17721549, 18922472, 24981860, 26186194, 28514442, 33961781]; NACA (BioGRID) [PMID 21800051]; NCAPD3 (IntAct) [PMID 29028794]; NDUFAF5 (BioGRID) [PMID 35831314]; NFRKB (IntAct/BioGRID) [PMID 17721549, 18922472, 19615732, 24981860, 25194926, 25416956 and 7 more]; NOS2 (IntAct/DIP/BioGRID) [PMID 20634424, 23438482]; NTRK1 (BioGRID) [PMID 25921289]; OGT (BioGRID) [PMID 32994395].
UCHL5 interacts with OSBP (BioGRID) [PMID 35831314]; PAAF1 (IntAct/BioGRID) [PMID 19615732, 26186194, 28514442, 33961781]; PFN1 (BioGRID) [PMID 21800051]; PJA1 (BioGRID) [PMID 22626734]; PKM (BioGRID) [PMID 21800051]; PKP1 (BioGRID) [PMID 21800051]; PLA2G2A (BioGRID) [PMID 22118674]; PLCG1 (BioGRID) [PMID 26344197]; PLRG1 (BioGRID) [PMID 22939629]; PNP (BioGRID) [PMID 21800051]; POF1B (BioGRID) [PMID 21800051]; POTEE (BioGRID) [PMID 21800051]; POTEF (BioGRID) [PMID 21800051]; POTEKP (BioGRID) [PMID 21800051]; PPIH (BioGRID) [PMID 35831314]; PPP1CA (BioGRID) [PMID 35831314]; PPP1CB (BioGRID) [PMID 35831314]; PPP1R2P4 (BioGRID) [PMID 22863883]; PPP2R5A (BioGRID) [PMID 21800051]; PRDX1 (BioGRID) [PMID 21800051, 29377617]; PRDX2 (BioGRID) [PMID 21800051]; PRDX3 (BioGRID) [PMID 21800051]; PRDX6 (BioGRID) [PMID 21800051]; PRKN (BioGRID) [PMID 35256949, 35987950]; PRPF19 (BioGRID) [PMID 23220010].
UCHL5 interacts with PSMA1 (IntAct/BioGRID) [PMID 18922472, 19490896, 26344197, 34761751, 35271311]; PSMA2 (IntAct/BioGRID) [PMID 18922472, 19193609, 19490896, 26344197, 34761751, 35271311]; PSMA3 (IntAct/BioGRID) [PMID 18922472, 19490896, 26344197, 34761751, 35271311]; PSMA4 (IntAct/BioGRID) [PMID 18922472, 19490896, 26344197, 34761751, 35271311]; PSMA5 (IntAct/BioGRID) [PMID 18922472, 19490896, 26344197, 34761751, 35271311]; PSMA6 (IntAct/BioGRID) [PMID 16990800, 18922472, 19490896, 34761751, 35271311]; PSMA7 (IntAct/BioGRID) [PMID 18922472, 19490896, 26344197, 34761751]; PSMB1 (IntAct/BioGRID) [PMID 18922472, 19490896, 26344197, 34761751, 35271311]; PSMB2 (IntAct/BioGRID) [PMID 18922472, 19490896, 26344197, 34761751, 35271311]; PSMB3 (IntAct/BioGRID) [PMID 18922472, 19490896, 19615732, 26344197, 34761751, 35271311]; PSMB4 (IntAct/BioGRID) [PMID 18922472, 19490896, 26344197, 34761751, 35271311]; PSMB5 (IntAct/BioGRID) [PMID 18922472, 19615732, 26344197, 32857986, 34761751, 35271311]; PSMB6 (IntAct/BioGRID) [PMID 18922472, 19615732, 26344197, 34761751, 35271311]; PSMB7 (IntAct/BioGRID) [PMID 18922472, 19490896, 26344197, 34761751, 35271311]; PSMB8 (BioGRID) [PMID 26344197]; PSMB9 (BioGRID) [PMID 26186194]; PSMC1 (IntAct/BioGRID) [PMID 18922472, 19490896, 19615732, 22863883, 26186194, 26496610 and 3 more]; PSMC2 (IntAct/BioGRID) [PMID 18922472, 19490896, 19615732, 22863883, 22939629, 26186194 and 4 more]; PSMC3 (IntAct/BioGRID) [PMID 18922472, 19490896, 19615732, 22863883, 26186194, 28514442 and 3 more]; PSMC4 (IntAct/BioGRID) [PMID 18922472, 19490896, 19615732, 22863883, 26186194, 28514442 and 3 more]; PSMC5 (IntAct/BioGRID) [PMID 18922472, 19490896, 19615732, 22863883, 26186194, 28514442 and 3 more]; PSMC6 (IntAct/BioGRID) [PMID 18922472, 19490896, 19615732, 22863883, 26186194, 28514442 and 3 more]; PSMD1 (IntAct/BioGRID) [PMID 18922472, 19615732, 22863883, 26186194, 26344197, 28514442 and 3 more]; PSMD10 (IntAct/BioGRID) [PMID 19490896, 19615732, 26186194, 28514442, 33961781, 34761751 and 1 more]; PSMD11 (IntAct/BioGRID) [PMID 18922472, 19490896, 19615732, 22863883, 26186194, 28514442 and 3 more].
UCHL5 interacts with PSMD12 (IntAct/BioGRID) [PMID 18922472, 19490896, 19615732, 26186194, 28514442, 33961781 and 2 more]; PSMD13 (IntAct/BioGRID) [PMID 18922472, 19490896, 19615732, 22863883, 26186194, 28514442 and 3 more]; PSMD14 (IntAct/BioGRID) [PMID 17323924, 18922472, 19490896, 19615732, 22863883, 24743594 and 6 more]; PSMD2 (IntAct/BioGRID) [PMID 16990800, 18922472, 19490896, 19615732, 22863883, 22939629 and 5 more]; PSMD3 (IntAct/BioGRID) [PMID 18922472, 19490896, 19615732, 22863883, 26186194, 28514442 and 3 more]; PSMD4 (IntAct/BioGRID) [PMID 17139257, 18922472, 19490896, 19615732, 22863883, 26186194 and 5 more]; PSMD5 (BioGRID) [PMID 33961781, 34761751]; PSMD6 (IntAct/BioGRID) [PMID 18922472, 19490896, 19615732, 26186194, 28514442, 33961781 and 2 more]; PSMD7 (IntAct/BioGRID) [PMID 18922472, 19490896, 19615732, 22863883, 26186194, 28514442 and 3 more]; PSMD8 (BIND/IntAct/BioGRID) [PMID 11163772, 18922472, 19490896, 19615732, 22863883, 26186194 and 3 more]; PSME1 (BioGRID) [PMID 34761751]; PSME2 (BioGRID) [PMID 34761751]; PSME3 (BioGRID) [PMID 34761751]; PSME4 (BioGRID) [PMID 34761751, 35271311]; PSMF1 (BioGRID) [PMID 35271311]; PSMG1 (BioGRID) [PMID 35271311]; PSMG2 (BioGRID) [PMID 34761751]; PTPN2 (IntAct/BioGRID) [PMID 19615732]; RAB7A (BioGRID) [PMID 21800051]; RABGAP1 (BioGRID) [PMID 35831314]; RAD23A (BioGRID) [PMID 19013454, 34761751]; RAD23B (IntAct/BioGRID) [PMID 19615732, 27114451, 34761751]; RAD50 (BioGRID) [PMID 35831314]; RAF1 (BioGRID) [PMID 36244648]; RBCK1 (BioGRID) [PMID 23105109].
UCHL5 interacts with RBMX (BioGRID) [PMID 35831314]; RBP1 (BioGRID) [PMID 24981860]; RECQL4 (BioGRID) [PMID 29229926]; RFFL (BioGRID) [PMID 22626734]; RGPD5 (IntAct/BioGRID) [PMID 26186194, 28514442, 33961781]; RGPD6 (IntAct/BioGRID) [PMID 26186194, 28514442, 33961781]; RGPD8 (IntAct/BioGRID) [PMID 26186194, 28514442, 33961781]; RIPK4 (IntAct/BioGRID) [PMID 26972000]; RNF20 (BioGRID) [PMID 26344197]; RNF4 (BioGRID) [PMID 34326324]; RNF7 (BioGRID) [PMID 35831314]; RPL24 (BioGRID) [PMID 35831314]; RPS21 (BioGRID) [PMID 22863883]; RUVBL1 (IntAct/BioGRID) [PMID 17721549, 18922472, 28514442, 33961781, 35271311, 35831314]; RUVBL2 (IntAct/BioGRID) [PMID 17643375, 17721549, 18922472, 28514442, 33961781, 35271311 and 1 more]; S100A14 (BioGRID) [PMID 21800051]; S100A16 (BioGRID) [PMID 21800051]; S100A7 (BioGRID) [PMID 21800051]; SEC23IP (BioGRID) [PMID 35831314]; SEM1 (IntAct/BioGRID) [PMID 24811749, 28396413, 35271311]; SERPINB12 (BioGRID) [PMID 21800051]; SERPINB3 (BioGRID) [PMID 21800051]; SERPINB5 (BioGRID) [PMID 21800051]; SET (BioGRID) [PMID 21800051]; SKIC8 (BioGRID) [PMID 22939629].
UCHL5 interacts with SLC16A11 (IntAct) [PMID 28666119]; SLC17A2 (IntAct/BioGRID) [PMID 28514442]; SLK (BioGRID) [PMID 35831314]; SMAD2 (BioGRID) [PMID 16027725]; SMAD3 (BioGRID) [PMID 16027725, 27604640]; SMAD7 (BioGRID) [PMID 16027725, 17052192]; SNRPA1 (BioGRID) [PMID 22939629]; SNW1 (IntAct/BioGRID) [PMID 20467437]; SQSTM1 (BioGRID) [PMID 32292717]; SRXN1 (BioGRID) [PMID 21800051]; TCF7 (BioGRID) [PMID 28198400]; TFPT (IntAct/BioGRID) [PMID 17721549, 18922472, 19615732, 24981860, 26186194, 28514442 and 1 more]; TGM3 (BioGRID) [PMID 21800051]; TIPARP (BioGRID) [PMID 35439318]; TIPRL (BioGRID) [PMID 26344197]; TMEM31 (BioGRID) [PMID 33961781]; TPI1 (BioGRID) [PMID 21800051]; TPT1 (BioGRID) [PMID 28846114]; TREX2 (BIND) [PMID 11163772]; TRIM16 (BioGRID) [PMID 35831314]; TRIM27 (BioGRID) [PMID 23105109]; TRIM46 (BioGRID) [PMID 23105109]; TRIM54 (BioGRID) [PMID 22626734]; TRIM55 (BioGRID) [PMID 22626734]; TRIM63 (BioGRID) [PMID 22626734].
UCHL5 interacts with TRIM67 (BioGRID) [PMID 36215168]; TUBA4A (BioGRID) [PMID 21800051]; TXN (BioGRID) [PMID 21800051]; TXN2 (BioGRID) [PMID 21800051]; TXNL1 (IntAct/BioGRID) [PMID 19615732, 22863883]; U2AF2 (BioGRID) [PMID 35831314]; UBA1 (IntAct) [PMID 25260751]; UBC (BioGRID) [PMID 16196087, 22284438, 25702870, 27066941, 28190767, 28338014 and 7 more]; UBE2M (BioGRID) [PMID 28581483]; UBE2N (IntAct) [PMID 25260751]; UBE2V1 (IntAct) [PMID 25260751]; UBE3A (IntAct/BioGRID) [PMID 22645313, 24743594, 26186194, 28514442, 29426014, 33961781 and 1 more]; UBE3C (BioGRID) [PMID 34761751]; UBLCP1 (IntAct/BioGRID) [PMID 27880917, 34761751]; UBQLN1 (BioGRID) [PMID 34761751]; UNC45A (BioGRID) [PMID 22939629]; USP12 (IntAct/BioGRID) [PMID 19615732]; USP14 (IntAct/BioGRID) [PMID 19490896, 19615732, 34761751]; USP15 (BioGRID) [PMID 34761751]; USP28 (BioGRID) [PMID 22626734]; USP5 (BioGRID) [PMID 34761751]; VCP (BioGRID) [PMID 34761751]; XPNPEP1 (BioGRID) [PMID 26344197]; XPO5 (BioGRID) [PMID 22939629, 26344197]; YWHAZ (BioGRID) [PMID 21800051].
UCHL5 interacts with YY1 (IntAct/BioGRID) [PMID 17721549, 18922472, 24981860, 26186194, 27705803, 28514442 and 4 more]; ZBED1 (IntAct/BioGRID) [PMID 25416956]; ZFAND2B (BioGRID) [PMID 33961781]; ZRANB1 (BioGRID) [PMID 33853758].
UCHL5 is in a complex with ACTL6A (IntAct) [PMID 14681455, 20971067, 21303910, 23979016, 24792115, 25016522 and 4 more]; ACTR5 (IntAct) [PMID 14681455, 20971067, 21303910, 23979016, 24792115, 25016522 and 4 more]; ACTR8 (IntAct) [PMID 14681455, 20971067, 21303910, 23979016, 24792115, 25016522 and 4 more]; INO80 (IntAct) [PMID 14681455, 20971067, 21303910, 23979016, 24792115, 25016522 and 4 more]; INO80B (IntAct) [PMID 14681455, 20971067, 21303910, 23979016, 24792115, 25016522 and 4 more]; INO80C (IntAct) [PMID 14681455, 20971067, 21303910, 23979016, 24792115, 25016522 and 4 more]; INO80D (IntAct) [PMID 14681455, 20971067, 21303910, 23979016, 24792115, 25016522 and 4 more]; INO80E (IntAct) [PMID 14681455, 20971067, 21303910, 23979016, 24792115, 25016522 and 4 more]; MCRS1 (IntAct) [PMID 14681455, 20971067, 21303910, 23979016, 24792115, 25016522 and 4 more]; NFRKB (IntAct) [PMID 14681455, 20971067, 21303910, 23979016, 24792115, 25016522 and 4 more]; RUVBL1 (IntAct) [PMID 14681455, 20971067, 21303910, 23979016, 24792115, 25016522 and 4 more]; RUVBL2 (IntAct) [PMID 14681455, 20971067, 21303910, 23979016, 24792115, 25016522 and 4 more]; TFPT (IntAct) [PMID 14681455, 20971067, 21303910, 23979016, 24792115, 25016522 and 4 more]; YY1 (IntAct) [PMID 14681455, 20971067, 21303910, 23979016, 24792115, 25016522 and 4 more].